# PD015667

Organism: Homo sapiens
Source: Probes & Drugs

Targets (5):
- ALDH1A1 (aldehyde dehydrogenase 1 family member A1): biochemical pActivity 5.35
- FTL (ferritin light chain): biochemical pActivity 4.5
- MAPT (microtubule associated protein tau): biochemical pActivity 4.68
- RECQL (RecQ like helicase): biochemical pActivity 4.5
- SMN1 (survival of motor neuron 1, telomeric): biochemical pActivity 5.1
